Organism: Saccharomyces cerevisiae S288C
Source: Gene Ontology annotations
Aspect: biological process
Evidence codes: IMP mutant phenotype; NAS non-traceable author statement

Genes annotated directly (5):
- GPA1 (guanine nucleotide-binding protein subunit alpha): involved in, IMP PMID:34214075
- HAP2 (transcription activator HAP2): involved in, NAS PMID:16278450
- HAP3 (Hap3p): involved in, NAS PMID:16278450
- HAP4 (transcription factor HAP4): involved in, NAS PMID:16278450
- HAP5 (Hap5p): involved in, NAS PMID:16278450

Complexes and other annotated entities (1):
- CCAAT-binding factor complex: involved in, NAS PMID:16278450

Further genes annotated to more specific terms (49):
- PSK2 (serine/threonine protein kinase PSK2)
- GSR1 (Gsr1p)
- RMD5 (ubiquitin-protein ligase RMD5)
- GID8 (glucose-induced degradation complex subunit GID8)
- CAT8 (DNA-binding transcription factor CAT8)
- SIP4 (Sip4p)
- PCL7 (Pcl7p)
- TYE7 (Tye7p)
- SNF4 (AMP-activated serine/threonine-protein kinase regulatory subunit SNF4)
- FYV10 (glucose-induced degradation complex subunit FYV10)
- SDH7 (Sdh7p)
- PKP2 (protein kinase PKP2)
- VID24 (glucose-induced degradation complex subunit VID24)
- PCL6 (Pcl6p)
- GCR1 (transcription regulator GCR1)
- YLR345W (bifunctional fructose-2,6-bisphosphate 2-phosphatase/6-phosphofructo-2-kinase)
- GIP2 (Gip2p)
- KCS1 (inositol polyphosphate kinase KCS1)
- UBC8 (E2 ubiquitin-conjugating protein UBC8)
- GLC7 (type 1 serine/threonine-protein phosphatase catalytic subunit GLC7)
- PCL8 (Pcl8p)
- PFK27 (6-phosphofructo-2-kinase)
- PHO85 (cyclin-dependent serine/threonine-protein kinase PHO85)
- RAP1 (DNA-binding transcription factor RAP1)
- GAC1 (protein phosphatase regulator GAC1)
- PIG2 (putative protein phosphatase regulator PIG2)
- PKP1 (protein kinase PKP1)
- UBP14 (ubiquitin-specific protease UBP14)
- FLO8 (pseudo)
- MSS11 (Mss11p)
- ERT1 (Ert1p)
- PIB1 (phosphatidylinositol-3-phosphate-binding ubiquitin-protein ligase)
- PDC2 (Pdc2p)
- MSN1 (Msn1p)
- RDS2 (gluconeogenesis transcription factor RDS2)
- VID30 (glucose-induced degradation complex subunit VID30)
- RHO1 (Rho family GTPase RHO1)
- SAK1 (serine/threonine protein kinase SAK1)
- PSK1 (serine/threonine protein kinase PSK1)
- PCL10 (Pcl10p)
- PIG1 (protein phosphatase regulator PIG1)
- VID28 (glucose-induced degradation complex subunit VID28)
- IGD1 (Igd1p)
- GCR2 (Gcr2p)
- SNF1 (AMP-activated serine/threonine-protein kinase catalytic subunit SNF1)
- TSA1 (thioredoxin peroxidase TSA1)
- LRG1 (GTPase-activating protein LRG1)
- CDC28 (cyclin-dependent serine/threonine-protein kinase CDC28)
- GID7 (glucose-induced degradation complex subunit GID7)

GO term: regulation of carbohydrate metabolic process
Any process that modulates the frequency, rate or extent of the chemical reactions and pathways involving carbohydrates.
Identifier: GO:0006109
Synonyms: regulation of carbohydrate metabolism
Parent terms: is a regulation of primary metabolic process
Regulates: regulates carbohydrate metabolic process
Child terms with annotated genes: regulation of glucose metabolic process (21); regulation of polysaccharide metabolic process (21); regulation of carbohydrate biosynthetic process (35); regulation of carbohydrate catabolic process (15); negative regulation of carbohydrate metabolic process (17); positive regulation of carbohydrate metabolic process (11); regulation of trehalose metabolic process (1); regulation of glyoxylate cycle (1)
